# XEVINAPANT

Organism: Homo sapiens
Source: DGIdb

Targets (4):
- BIRC2 (baculoviral IAP repeat containing 2): inhibitor; DTC, GuideToPharmacology, TALC, TTD
- BIRC3 (baculoviral IAP repeat containing 3): inhibitor; GuideToPharmacology, TALC, TTD
- BIRC7 (baculoviral IAP repeat containing 7): inhibitor; TALC
- XIAP (X-linked inhibitor of apoptosis): inhibitor; GuideToPharmacology, TALC, TTD
